Organism: Homo sapiens
Source: miEAA, miRPathDB GO Biological process mature

microRNAs (14):
- hsa-miR-206
- hsa-miR-186-5p
- hsa-miR-140-5p
- hsa-miR-181a-5p
- hsa-miR-200c-3p
- hsa-miR-1-3p
- hsa-miR-146a-5p
- hsa-miR-1277-3p
- hsa-miR-126-3p
- hsa-miR-9-5p
- hsa-miR-101-3p
- hsa-miR-200b-3p
- hsa-miR-199a-5p
- hsa-miR-296-5p

microRNA set: coronary vasculature morphogenesis
